Voltage-gated sodium channel alpha Nav1.5 (SCN5A)
Therapeutic Target Database, successful target

Gene: SCN5A
Synonyms: Voltage-gated sodium channel subunit alpha Nav1.5; Sodium channel protein type V subunit alpha; Sodium channel protein type 5 subunit alpha; Sodium channel protein cardiac muscle subunit alpha; HH1
Class: Voltage-gated ion channel
Function: Assuming opened or closed conformations in response to the voltage difference across the membrane, the protein forms a sodium-selective channel through which Na(+) ions may pass in accordance with their electrochemical gradient. It is a tetrodotoxin-resistant Na(+) channel isoform. This channel is responsible for the initial upstroke of the action potential. Channel inactivation is regulated by intracellular calcium levels. This protein mediates the voltage-dependent sodium ion permeability of excitable membranes.

Drugs by highest clinical status
Approved: Dyclonine (blocker); Moricizine (blocker); Ethotoin (blocker); Prilocaine (blocker); Mephenytoin (blocker); Hexylcaine (blocker); Fosphenytoin (blocker); Indecainide (blocker); Disopyramide (blocker); Dibucaine (blocker); Benzonatate (blocker); Mexiletine (blocker); Tetrodotoxin (blocker); LOMERIZINE (inhibitor)
Phase 1: F-15845 (inhibitor)
Patented: Aryl carboxamide derivative 3 (inhibitor); Dihydrobenzoxazine and tetrahydroquinoxaline sulfonamide derivative 1 (blocker); Aryl carboxamide derivative 1 (inhibitor); Aryl carboxamide derivative 2 (inhibitor)
Withdrawn from market: Encainide (blocker)
Discontinued in Preregistration: LUBELUZOLE (inhibitor)
Discontinued in Phase 3: Acecainide (blocker)
Discontinued in Phase 2: SIPATRIGINE (inhibitor)
Terminated: PD-85639 (inhibitor)
Investigative: KC-12291 (inhibitor); N-Butyl-N'-(4-methyl-benzoyl)-guanidine (inhibitor); N-(4-Methyl-benzoyl)-N'-phenethyl-guanidine (inhibitor); 1-[5-(4-Chlorophenyl)-2-furoyl]piperazine (inhibitor); aconitine (activator); batrachotoxin (activator); veratridine (activator)
